Organism: Mus musculus (genes given as human orthologs)
Source: Harmonizome dataset MPO Gene-Phenotype Associations
Set type: phenotype
Association: gene-phenotype associations from phenotyping studies of knockout mice
Measurement: association by various assays depending on phenotype

Genes (14):
ARID4A CYP19A1 ESR1 FANCA FGA FGG FOXC1 FOXS1 FSHR HSF2 INHA ITGB3 NR1H3 PRDM1

Gene list: genital hemorrhage
bleeding into the genitals (Mammalian Phenotype Ontology, MP_0004245)
Link: http://www.informatics.jax.org/searches/Phat.cgi?id=MP:0004245
